Organism: Homo sapiens
Source: Enrichr library CellMarker 2024
Set type: marker genes of a cell type
Resource: http://bio-bigdata.hrbmu.edu.cn/CellMarker/

Genes (13):
PTGDS IGFBP5 IGFBP4 IGF2 DCN GUCY2C DLK1 LUM CFD INHBA LHX9 IGFBP3 HSD3B1

Gene list: Leydig Cell Testis Human
